Set: phosphatidylinositol-4-phosphate binding
Species: Homo sapiens
Database: Harmonizome dataset GO Molecular Function Annotations 2025
Description: Interacting selectively and non-covalently with phosphatidylinositol-4-phosphate, a derivative of phosphatidylinositol in which the inositol ring is phosphorylated at the 4' position. (Gene Ontology, GO_0070273)
Link: http://amigo.geneontology.org/amigo/term/GO:0070273
Set type: molecular function
Association: gene-molecular function associations from curated gene annotations
Measurement: association by literature curation

Genes (28):
- ARFIP1 (ARF interacting protein 1)
- ARFIP2 (ARF interacting protein 2)
- CERT1 (ceramide transporter 1)
- DAB2IP (DAB2 interacting protein)
- GOLPH3 (golgi phosphoprotein 3)
- GOLPH3L (golgi phosphoprotein 3 like)
- GSDMA (gasdermin A)
- GSDMB (gasdermin B)
- GSDMC (gasdermin C)
- GSDMD (gasdermin D)
- JPH2 (junctophilin 2)
- LANCL2 (LanC like glutathione S-transferase 2)
- NLRP3 (NLR family pyrin domain containing 3)
- OBSCN (obscurin, cytoskeletal calmodulin and titin-interacting RhoGEF)
- OSBP (oxysterol binding protein)
- OSBPL5 (oxysterol binding protein like 5)
- OSBPL8 (oxysterol binding protein like 8)
- PLA2G4A (phospholipase A2 group IVA)
- PLA2G4E (phospholipase A2 group IVE)
- PLEKHA3 (pleckstrin homology domain containing A3)
- PLEKHA5 (pleckstrin homology domain containing A5)
- PLEKHA8 (pleckstrin homology domain containing A8)
- PLEKHF1 (pleckstrin homology and FYVE domain containing 1)
- RUBCNL (rubicon like autophagy enhancer)
- SAP30L (SAP30 like)
- SESTD1 (SEC14 and spectrin domain containing 1)
- SNX3 (sorting nexin 3)
- WASHC2C (WASH complex subunit 2C)
